Set: CSNK1E
Organism: Homo sapiens
Source: Harmonizome dataset Hub Proteins Protein-Protein Interactions
Set type: hub protein
Association: protein-hub protein associations from aggregated protein-protein interaction data
Measurement: association by data aggregation
casein kinase 1, epsilon. The protein encoded by this gene is a serine/threonine protein kinase and a member of the casein kinase I protein family, whose members have been implicated in the control of cytoplasmic and nuclear processes, including DNA replication and repair. The encoded protein is found in the cytoplasm as a monomer and can phosphorylate a variety of proteins, including itself. This protein has been shown to phosphorylate period, a circadian rhythm protein. Two transcript variants encoding the same protein have been found for this gene. [provided by RefSeq, Feb 2014] (NCBI Entrez Gene Database, 1454)
Link: http://www.ncbi.nlm.nih.gov/gene/1454

Genes (194):
ABCF1, AHNAK, AKAP9, ANK2, ANKRD6, AP2A1, AP2M1, AP3B2, APC, ATN1, AVEN, AXIN1, AXIN2, BAZ1B, BID, BMAL1, BRD3, BSN, C1QBP, CAMK2A, CASQ2, CCNA1, CDC16, CDC34, CDH1,
CDK5, CEP131, CEP41, CHEK2, CHMP3, CHRM2, CLIP1, CNKSR2, CPS1, CRY1, CRY2, CSNK1A1, CSNK1A1L, CSNK1D, CSNK1E, CSNK1G1, CSNK1G2, CSNK1G3, CTNNA2, CTNNB1, CTNND1, DDX21, DDX24, DKC1, DLGAP1,
DLGAP2, DMTN, DNMT1, DVL1, DVL2, DVL3, EEF2, EIF2B5, EIF3B, EIF4A1, EIF4B, EIF5, EIF5A, EIF5B, EPB41L3, ERCC5, ESR1, FAM110A, FAM110B, FBXO38, FGA, FPR1, G3BP1, GAPVD1, GLI1,
GLI2, GLI3, GPI, GTF2A1, GTSE1, HDAC1, HDAC2, HDGF, HNRNPA1, HNRNPC, HOXB6, HSP90AA1, HSP90AB1, HTATSF1, IGFBP1, ITIH2, KIF1B, KIF21A, KRT8, LGALS3, LRP6, LTV1, MAP1B, MAPK14, MAX,
MCC, MDC1, MFAP1, MGP, MIF, MYB, MYL9, NACA, NACA4P, NAF1, NDRG1, NEFL, NEFM, NFATC3, NFKB2, NME1, NME2P1, NPM1, NPR2, OCLN, OSBP, PAK2, PALM, PCBP1, PDAP1,
PER1, PER2, PER3, PFN1, PGK1, PGRMC1, PKM, PKN2, PKP3, PPIA, PPIG, PPP1R14A, PPP1R1B, PRKAA1, PRKAR2A, PRKD2, PRKDC, PRP4K, PRPF40A, PSEN2, PSIP1, PTPRC, PURB, RAD54B, RAN,
RIMS1, ROCK2, RPS6KA3, RRP12, RSL1D1, RTN4, SACK1H, SAFB2, SCAF11, SEMA5A, SF3B2, SHANK2, SLC18A2, SLC39A7, SMARCA2, SMN1, SNAI1, SNN, SNX24, SOCS3, SRRM1, SRRM2, STK4, STOX2, SYNRG,
TAF3, TAGLN2, TCOF1, TELO2, TFIP11, THRAP3, TJP2, TKT, TOP2B, TP53, TSR1, USP34, VIPAS39, VPS13B, VPS72, YWHAB, YWHAQ, YWHAZ, ZBED3
